Transcription factor: CARF (calcium responsive transcription factor)
Species: Homo sapiens
Database: ChEA3 tissue library, prostate
Content: genes co-expressed with the factor in samples of this tissue

Co-expressed genes (300):
ANKAR CLHC1 ZNF660 ICA1L AKAP19 THAP6 PTPN4 MBD5 SENP7 KCTD18 RCOR3 POU5F2 SANBR GPR155 ZFP14 SPATA17 CCDC66 ADH4 PCBD2 EFCAB6 TMC2 PGBD2 NPHP3 ZNF667 ASPA
MARCHF1 ZNF621 ARHGAP15 ZNF233 SLC35A3 ATAD2B PRDM5 AC000367.1 CD302 ZDHHC15 NXNL2 CENPC ZBTB37 TYW5 KIAA0825 GPLD1 TET2 ANKRD44 DRC8 ZNF141 ITK ZNF493 FAM47E KANSL1L TBCK
C3orf62 PRDM7 CLASP2 PARP8 HYCC2 RABGAP1L RNASEL CAPN7 PHC3 TAMM41 ZNF619 CEP68 NKTR RNF180 LRP2BP ZNF280D SPATA6L SCRG1 LHFPL5 CCDC171 ZNF527 ZNF197 ZNF514 TEX9 PLEKHA5
CTD-2554C21.2 ZNF333 PIKFYVE IGFL4 ZNF382 F2RL2 HOOK3 SLFN12L GK5 ABRAXAS1 ZNF611 SCAI AC008810.1 AL135745.1 LONRF2 TTC34 DPY19L3 RP11-646I6.3 SPEF2 RP11-455G16.1 AGO3 MDM4 ELK4 C3orf70 TIGD1
CXCR6 C2orf81 ZNF506 PARD3B ZRANB3 RFTN2 GPALPP1 GABPB2 CYP20A1 DNAJC18 EFHC1 ABCA6 QTMAN CTD-2245F17.3 PDE6A DELEC1 KLHL6 RP11-226E21.4 MYSM1 CCDC30 EXOG ZNF568 ZNF662 ACVR2B ZNF347
MED28 TRNT1 BLTP1 WHAMMP2 BBIP1 CRBN CAPS2 ZNF529 IRAK1BP1 SLC4A5 NPHP1 TPH2 SUMF1 TEX35 SLC1A6 CPN2 PLEKHM3 USF3 SHPRH SLC60A2 ZNF321P INO80D RBM5 KIR3DX1 CC2D2A
DNAH6 ZNF483 GPR137C KLF8 CREBRF NPAP1 DNAH14 DNAJC10 NIBAN3 ZNF268 PXYLP1 B4GALNT2 SULT1C5P MLANA FBXL2 PCDHGA8 ZNF445 CTCFL ZNF470 OPRM1 ABCA9 CCDC148 PLA2R1 SHC4 ALPK1
ZNF37BP PGAP1 ZNF224 GALR1 FOXL2NB SBSPON DNAH7 GCC2 ZNF117 KRABD5 RBM43 PPM1K PUS10 CCNT2 HEMK1 REV3L HLA-DQA1 LRRN3 TTC14 FBXL4 ZNF708 ABI2 CCDC125 DMAC2L GRIA1
ZNF431 N4BP2L2 LINC02898 BMPR2 N4BP2 CD28 RGR ZNF793 B3GALT2 ZNF670-ZNF695 TMEM106B CCR4 ACTR3C ACSM2B TUT4 TRAPPC3L LCN15 ZEB2 UBN2 NEK10 TRMT9B ZNF283 ZC3H12D PLCL1 NHLRC2
ZNF891 POFUT3 ATM PCMTD1 AC024560.3 RP11-453N18.1 KATNAL2 OLA1P3 CFL1P1 ZNF852 CARD8 ZNF225 POC1B FAM227A EPS15 RP11-484L7.2 TARBP1 TMEM192 HIBCH TMEM116 HTR2B TECRL PUS7L TM2D1 ZNF780B
ERVW-1 TCAF2 MPV17L CFAP221 PTCHD1 AC073333.1 HECW2 SENP6 DDHD1 DYNC2LI1 ZNF426 ZBTB20 NTRK3 INTS6 HACE1 CCDC122 ZNF429 ZNF26 SPDYA MAGI2 PIAS2 AMN1 ZC3H6 ESRRG ZNF721
ODF2L EVI5 SMAD2 ZNF546 REV1 ZNF780A CTC-281F24.3 ZNF713 PLGLB1 BAZ2B ELMOD3 GDAP2 FAM221A PPIP5K2 RPL32P3 EPPIN ZSCAN30 PCDHA4 MACROD2 DNAJB14 ZNF234 GPRIN3 HTRA4 CYB5R5 LPP
